Organism: Homo sapiens
Source: MSigDB 2026.2.Hs, Human Phenotype Ontology

Members (13):
- SLC28A1 (solute carrier family 28 member 1)
- SLC25A21 (solute carrier family 25 member 21)
- MOCS2 (molybdenum cofactor synthesis 2)
- PNP (purine nucleoside phosphorylase)
- APRT (adenine phosphoribosyltransferase)
- ADSL (adenylosuccinate lyase)
- MOCS1 (molybdenum cofactor synthesis 1)
- MOCS3 (molybdenum cofactor synthesis 3)
- ATIC (5-aminoimidazole-4-carboxamide ribonucleotide formyltransferase/IMP cyclohydrolase)
- MOCOS (molybdenum cofactor sulfurase)
- UPB1 (beta-ureidopropionase 1)
- DPYD (dihydropyrimidine dehydrogenase)
- DPYS (dihydropyrimidinase)

Set: HP_ABNORMAL_URINARY_NUCLEOBASE_CONCENTRATION
Abnormal urinary nucleobase concentration. A deviation from the normal level of a nucleobase in the urine. Nucleobases are nitrogen-containing biological compounds that form nucleosides: adenine (A), cytosine (C), guanine (G), thymine (T), and uracil (U). []
Exact source: HP:0032572
